# progressive pseudorheumatoid arthropathy of childhood

Organism: Xenopus tropicalis
Source: Alliance of Genome Resources disease annotations
Evidence codes: IEA electronic annotation

A osteochondrodysplasia characterized by autosomal recessive inheritance with typical onset around 3 years of age, progressive severe degenerative joint disease, platyspondyly, epiphyseal enlargement but absence of inflammatory joint disease that has material basis in homozygous or compound heterozygous mutation in the CHST3 gene on chromosome 10q22.

Associated genes (1):
- ccn6 (cellular communication network factor 6): implicated via orthology, IEA based on CCN6 (Hsa), Ccn6 (Mmu)

Identifier: DOID:0090004
Synonyms: CCN6-RELATED CONDITION; PPAC; PPD; progressive pseudorheumatoid dysplasia; SEDT-PA; spondyloepiphyseal dysplasia tarda-progressive arthropathy syndrome
Parent terms: is a autosomal recessive disease; is a osteochondrodysplasia; is a arthropathy
